Gene list: HS706T
Species: Homo sapiens
Database: Harmonizome dataset CCLE Cell Line Gene Mutation Profiles
Description: disease: giant cell sarcoma (Cell Line Ontology, CLO_0004066)
Set type: cell line
Association: gene-cell line associations by mutation of gene in cell line
Measurement: gene mutation by hybrid capture sequencing

Genes (74):
AAK1, ACACA, ADAM17, ADAM28, ADGRG4, AKAP12, AKAP9, ALPK1, ALPK2, ALPK3, BCR, CACNB2, CATSPERB, CCNA2, CCNT1, CDK11B, CDK18, CEP43, CHD1, CHD8, CLTCL1, CREB3L2, CUBN, CXCL12, EPHA6,
ETV1, FLI1, GPR137, GRIA3, HNF1A, ILK, KLK7, LRP1B, MAML3, MAP2K1, MAP3K1, MAP3K14, MAPKAPK2, MAPKBP1, MAX, MCM3AP-AS1, MECOM, MRTFA, MYLK, NCAM1, NCAPD3, NCOA3, NEK3, NFIA, NFKBIA,
NPM1, NR1H2, NUP133, OBSCN, PGR, PIK3C2G, PRKCA, PRKDC, RELA, RGS22, ROBO2, RPS6KA5, SLC6A8, STK31, SYK, TEC, TGS1, TLN1, TMEM123, TNRC6B, TSSK4, TTN, UBE3B, VEGFC
